Relations of Homo sapiens AVIL in curated interaction databases, through Pathway Commons

AVIL interacts with ALMS1 (IntAct/BioGRID) [PMID 28514442, 33961781]; BBS1 (IntAct/BioGRID) [PMID 28514442, 33961781]; BRIP1 (IntAct/BioGRID) [PMID 28514442, 33961781]; CRK (BioGRID/HPRD) [PMID 11287316]; DCTN6 (IntAct/BioGRID) [PMID 28514442, 33961781]; DDX11 (IntAct/BioGRID) [PMID 28514442, 33961781]; DDX11L8 (IntAct/BioGRID) [PMID 28514442]; DNA2 (BioGRID) [PMID 33961781]; DOCK7 (IntAct/BioGRID) [PMID 28514442, 33961781]; DUS3L (IntAct/BioGRID) [PMID 28514442, 33961781]; FAM83D (BioGRID) [PMID 33961781]; FIGNL1 (IntAct/BioGRID) [PMID 28514442, 33961781]; MARCHF7 (BioGRID) [PMID 33961781]; MCM8 (IntAct/BioGRID) [PMID 28514442]; MYO1B (IntAct/BioGRID) [PMID 28514442, 33961781]; MYO1F (IntAct/BioGRID) [PMID 28514442]; MYO5A (IntAct/BioGRID) [PMID 28514442, 33961781]; MYO5C (IntAct/BioGRID) [PMID 28514442, 33961781]; RBSN (IntAct/BioGRID) [PMID 28514442, 33961781]; RICTOR (IntAct/BioGRID) [PMID 28514442, 33961781]; RIPK4 (IntAct/BioGRID) [PMID 28514442, 33961781]; SCYL1 (IntAct/BioGRID) [PMID 28514442, 33961781]; SP4 (BioGRID) [PMID 33961781]; TEDC1 (IntAct/BioGRID) [PMID 28514442, 33961781]; THUMPD3 (IntAct/BioGRID) [PMID 28514442, 33961781].
AVIL interacts with TMOD2 (IntAct/BioGRID) [PMID 28514442, 33961781]; TUBA4A (IntAct/BioGRID) [PMID 28514442]; TUBB3 (IntAct/BioGRID) [PMID 28514442]; TUBB8 (IntAct/BioGRID) [PMID 28514442, 33961781]; USP47 (IntAct/BioGRID) [PMID 28514442, 33961781]; VIL1 (IntAct/BioGRID) [PMID 28514442, 33961781]; WDR59 (IntAct/BioGRID) [PMID 28514442, 33961781]; WDR62 (BioGRID) [PMID 33961781].